Enzalutamide toxicity ORPHA:529828
Homo sapiens, Enrichr library Orphanet Augmented 2021

Set type: genes associated with a disease
Resource: http://www.orphadata.org/

Genes (101):
ABCB11, ABCG8, ACOT12, ADH1A, ADH6, AFM, AGXT2, AHSG, AKR1C4, ALB, ALDOB, AMBP, APCS, APOA5, APOC3, APOH, BHMT, C3P1, C6, C8A, C8B, C9, CCND2P1, CFHR2, CFHR4,
CFHR5, CPB2, CRP, CYP2A6, CYP2A7, CYP2C19, CYP2C8, CYP2C9, CYP2E1, CYP3A4, CYP3A7, CYP4A11, DAO, DPYS, F11, F13B, F2, F7, F9, FETUB, FGA, FGB, FGG, GBP7, GC,
GCGR, GSTA1, GSTA2, GYS2, HABP2, HAO1, HAO2, HPX, ITIH1, ITIH2, ITIH3, KLKB1, KNG1, LPA, MAT1A, MBL2, MTND4P20, NAT8, NR1I2, OIT3, OR10J6P, ORM2, OTC, PAH, PLA2G12B,
PLG, PON1, PRODH2, SAA4, SERPINA11, SERPINA4, SERPINA7, SERPINC1, SLC17A1, SLC17A2, SLC22A10, SLC22A7, SLC25A47, SLC28A1, SLC2A2, SLCO1B1, SMUG1P1, SRD5A2, TAT, TTR, UGT1A4, UGT1A9, UGT2B10, UGT2B27P, UGT2B4,
UROC1
